Organism: Homo sapiens
Source: miEAA, NPInter mature

microRNAs (8):
hsa-miR-485-3p, hsa-miR-99b-3p, hsa-miR-767-3p, hsa-miR-99a-3p, hsa-miR-661, hsa-miR-103a-2-5p, hsa-miR-586, hsa-miR-107

microRNA set: KCNQ3
